Organism: Homo sapiens
Source: ChEA3 tissue library, breast
Content: genes co-expressed with the factor in samples of this tissue

Co-expressed genes (299):
CACTIN, ZNF628, TECPR1, CLUHP3, PLA2G6, DEAF1, ASPSCR1, PKD1, ZNF574, DMWD, OGFOD3, TMEM8B, PIP5K1C, CIC, BICRA, EHMT2, BTBD2, OR7A1P, AHDC1, POLRMT, CCDC9, SLC27A1, KMT2B, MIER2, GPR83,
CTDP1, RP11-409K20.7, ZNF865, MAP1S, SIX5, IGHVII-53-1, PLEKHH3, APBA3, LTBP3, KMT5C, ABHD17A, MARK4, CAPN10, AF238378.7, NR1H3, EPN1, RP11-548K12.6, MAP3K11, MED16, FBXO46, DXO, EXOC7P1, ARMC5, SCAF1, CBFA2T2,
MAP2K7, MIB2, MED25, SF3A2, ZNF497, CXXC1, TRAPPC14, SPPL2B, GRAMD1A, MNX1, HDAC5, ZNF213, PEAK3, TSC2, JMJD7-PLA2G4B, FLYWCH1, ZBTB7A, MROH4P, FGFR3P1, IFNLR1, PPP1R12C, TXNRD2, FZR1, FBRSL1, NATD1,
KRTAP10-3, AC006022.4, ZAN, TBC1D10B, NFIC, CDK11A, OPN4, TNRC18, TBC1D17, TBKBP1, ATG2A, PAK4, ZFPM1, PELP1, BPIFB4, KCP, NCOR2, RAB11B, LCN9, SLC66A2, PURA, AGAP3, RRP7A, CC2D1A, LGI3,
LRCH4, CFAP410, FATE1, GGTA2P, HDAC7, WDR13, MGRN1, RP13-672B3.5, NCKAP5L, HDAC10, HYPK, CDK11B, DAGLB, ORAI1, NOC4L, DMC1, C15orf40, ZNF579, PHF1, SNAPC4, INTS1, VILL, SCAMP4, TMEM259, KRABD3,
RP11-351O2.2, RP1-159M24.1, MAPK8IP3, ANO8, CAMTA2, POM121L7P, GGA1, FKBP11, RP11-404G16.2, PKD1P6, TRIM8, C12orf43, ZDHHC1, TYK2, HSPG2, DDX51, HIC1, CDH23, FBXL12, RP4-562J12.1, FKBP8, FAM117A, RAB3IL1, WDTC1, UGT2A2,
PROSER3, TUBGCP6, SYMPK, PHRF1, CLRN2, TNRC18P2, CCER2, NRXN2, DRD3, CLCN7, OTUD5, R3HDM4, SAFB2, ZSCAN18, DMPK, PNPLA7, MAU2, PHOX2B, OR10H1, FHIP2B, ADAMTSL1, TRIOBP, PDE4C, NYX, ASIC2,
TNK2, CDAN1, DPEP3, FRS3, WDR6, ARID5A, TMEM17, RHOT2, WIZ, PIDD1, TLE2, RP11-395C3.1, RPL18AP16, LA16C-60H5.7, LZTS2, RP11-514P8.6, FGF6, RP1-169K13.3, SCARF1, GAPDHP45, CARMIL2, OBSL1, POU6F1, DOT1L, MRPS21P2,
IL17B, ATP13A1, RP11-20P5.2, ZC3H3, LTBP4, LIMS2, DUSP8P2, TAF1C, FAAP20, RP11-345P4.11, NPAP1P6, RP11-1212A22.1, CAMSAP3, SHC1P1, ZNF555, PPAN-P2RY11, OR7A18P, OR6J1, RNPEPL1, U51561.1, ALDH16A1, AC104131.1, AC138035.3, RNF31, DMRTB1,
MROH7-TTC4, FHIP1B, POM121L10P, IMP3P1, KRT8P19, RPSAP34, IZUMO1R, AC068831.12, CTD-2555K7.3, GNAT1, GNAI2, AC114814.2, C10orf62, RP5-998G20.1, PLEKHG2, HGS, WASH2P, PRR12, NOS3, NPRL3, AC062016.2, ACNATP, ACTL7B, AC013399.3, ZNF513,
MTND2P17, ZSWIM8, PTPN23, OR51S1, PPP2R3B, D2HGDH, OR2P1P, AC093166.2, DCHS1, DUSP8, PNKP, CICP7, TMC4, RP11-1212A22.4, INPP5E, SPMAP1, AC097523.1, MAP3K6, DOCK6, VPS51, ZSWIM4, IRF7, BCAR1P2, TSNARE1, TMEM151B,
BEGAIN, ERICH4, DCAF15, AC002523.1, RAB43, OR4A4P, KRI1, CDNF, IDUA, RPSAP66, CH507-236L23.5, ECM1P2, NEURL4, SERPINA2, MAN2C1, GYG1P1, CBX7, C1orf159, XAB2, TESK1, LMF2, CAPZA3, MARK2P17, DUOX2

Transcription factor: RFX1 (regulatory factor X1)
